Transcription factor: ZBTB44 (zinc finger and BTB domain containing 44)
Species: Homo sapiens
Database: ChEA3 tissue library, retina
Content: genes co-expressed with the factor in samples of this tissue

Co-expressed genes (300):
SP4, PTAR1, SENP6, PTPN4, PCM1, RSBN1L, ANKRD26, ZNF148, ZNF644, RSBN1, RP11-213G2.3, ZDHHC21, HFM1, MAP3K4, DENND4C, TBCEL, TBL1XR1, ACVR2A, PGGT1B, ZNF518A, ERCC6L2, ZNF484, IPMK, CNOT6L, CDK13,
KLHL24, ELF2, CASP8AP2, PIK3R4, PHF3, MICU3, HCFC2, MFSD8, CEP70, TMEM161B, XRN1, ZBTB11, FBXL4, ZNF197, PPP1R9A, AKT3, KRIT1, PPM1A, TBC1D12, KIF27, RLF, ZMYM2, MIER3, HACE1, BIRC6,
REPS1, TXNDC16, UBR3, CEP350, LARP1B, PIK3CA, SCAF8, ZGRF1, GKAP1, TNPO1, NEK4, NBEA, MARCHF1, TTLL7, FAM185BP, CAND1, RNGTT, BDP1, ETNK1, DDX6, CENPC, FAM185A, P2RY1, EML5, SSX2IP,
IFT74, C1QTNF3-AMACR, COP1, ZNF654, CEP44, AFTPH, N4BP2, ZNF678, FRYL, THAP9, GUSBP9, WDFY3, AC026348.1, AC125232.1, ATRNL1, ZNF518B, TTC21B, NPAT, ATAD2B, PDIK1L, USP45, ARMC2, DOP1A, RAB28, STAG1,
TSLIG2, PCF11, ARHGAP12, ZNF514, RBM12B, LCORL, AGGF1, STXBP5L, ALG10, ASH1L, DYNC2H1, HEATR5B, TOP2B, FAM184A, ZNF292, ANKRD13C, MAN1A2, AGO4, KLHDC1, STRBP, RFX3, BLTP1, RPS6KC1, TMEM244, AKAP9,
KBTBD3, CEP295, ATR, PCMTD1, ZNF141, ZNF510, USP47, ALG10B, MPHOSPH9, EPB41L5, SLAIN1, TMEM67, MATR3, ATM, AASDH, ANGPTL1, MLH3, RMND5A, ZBTB41, PARG, BRAF, ECEL1, BTAF1, ZNF12, KDM5B,
ZNF214, RANBP2, RO60, USP1, ARFGEF1, UBE2W, SWT1, NLGN1, EYS, JMY, TTC33, VPS50, TTC32, DMXL1, ARID4B, LRBA, RP11-74E24.2, KDM5A, EPHA3, PEX1, ZNF638, LRGUK, ZBTB37, CRB1, CSPP1,
ID4, PTPN13, SEC22A, IGSF11, CWF19L2, PARD3, SNX13, RBM27, SPAG16, MON2, FSD1L, ATP2B1, RNF180, CLASP2, DNAJB14, PHIP, ZNF876P, LIN7C, ZFAND4, FGD4, ZBTB18, LCA5, WDR35, NAA35, KLHL28,
HYCC2, METTL14, TRIM23, RGS22, HELQ, MINDY3, ABHD17B, ARMC8, PIKFYVE, PPP4R3B, ARL5A, HMBOX1, MAP4K3, CRBN, ZBTB6, PMS2P3, ARL6, ZBTB10, CAPN7, ZNF250, ZNF25, RP11-98J23.2, HDAC9, KCNA3, FBXL5,
RB1CC1, ZZZ3, ZMYM5, MRPL50, CEP290, ANKAR, ZNF354C, CSRNP3, CARF, GRK4, CLHC1, ZNF879, ST7L, ZBED8, BRD10, GRIA4, R3HCC1L, ZUP1, NAB1, LMBRD2, CREB1, PPFIA2, BTBD8, TET1, GRM8,
SDHAP1, FAM135A, SSBP2, TMEM170B, OSGEPL1, RP11-111H13.1, PTK2, DENND1B, B3GALT2, MAGI3, APPL1, ZRANB1, ZBTB34, SMU1, CASD1, TMF1, GXYLT1P3, FBXW7, RIMBP3C, POU2F1, USP34, TRDMT1, MED13L, DPY19L2, ICA1L,
BMAL1, FZD3, REV1, SCLT1, ZNF721, RC3H1, PPP4R2, ANKRD36, MIOS, ARHGAP5, SBF2, SAMTOR, AHI1, ANKRD46, SETD2, DIP2B, ADGRV1, TASOR, USP37, PCNX1, EPM2A, ZBTB43, SP3, MEGF10, DACT2
